# rRNA (adenine-N6,N6-)-dimethyltransferase activity

Organism: Xenopus tropicalis
Source: Gene Ontology annotations
Aspect: molecular function
Evidence codes: IBA biological aspect of ancestor; IEA electronic annotation; ISS sequence or structural similarity

Catalysis of the dimethylation of two adjacent adenine residues in a rRNA, using S-adenosyl-L-methionine as a methyl donor.

Genes annotated directly (4):
- dimt1 (DIM1 rRNA methyltransferase and ribosome maturation factor): enables, IEA; IBA
- mettl25b (methyltransferase like 25B): enables, IEA
- tfb1m (transcription factor B1, mitochondrial): enables, IEA; ISS; IBA
- tfb2m (transcription factor B2, mitochondrial): enables, IEA; IBA

Identifier: GO:0000179
Synonyms: 18S rRNA dimethylase activity; dimethyladenosine transferase activity; S-adenosylmethionine-6-N', N'-adenosyl(rRNA) dimethyltransferase activity
Parent terms: is a N-methyltransferase activity; is a rRNA (adenine) methyltransferase activity
Child terms with annotated genes: 18S rRNA (adenine(1779)-N(6)/adenine(1780)-N(6))-dimethyltransferase activity (1)
